Compound: BENZYL BENZOATE
Species: Homo sapiens
Database: Probes & Drugs

Targets (6):
- AMPC: biochemical pActivity 4.05
- LIPE (lipase E, hormone sensitive type): modulator; biochemical pActivity 5.96
- SLC6A2 (solute carrier family 6 member 2): biochemical pActivity 5.0
- SLC6A3 (solute carrier family 6 member 3): biochemical pActivity 5.06
- TDP1 (tyrosyl-DNA phosphodiesterase 1): biochemical pActivity 4.75
- FTL (ferritin light chain): biochemical pActivity 4.65
